GO term: granulocyte colony-stimulating factor binding
Species: Homo sapiens
Database: Gene Ontology annotations
Description: Binding to granulocyte colony-stimulating factor, G-CSF.
Identifier: GO:0051916
Synonyms: G-CSF binding; granulocyte colony stimulating factor binding
Parent terms: is a cytokine binding
Aspect: molecular function
Evidence codes: IEA electronic annotation

Genes annotated directly (1):
- CSF3R (colony stimulating factor 3 receptor): enables, IEA
